diaphragm development
Bos taurus, Gene Ontology annotations

The progression of the diaphragm over time from its initial formation to the mature structure. The diaphragm is a skeletal muscle that is responsible for contraction and expansion of the lungs.

Identifier: GO:0060539
Parent terms: is a skeletal muscle organ development; part of respiratory system development
Aspect: biological process
Evidence codes: IEA electronic annotation; ISS sequence or structural similarity

Genes annotated directly (3):
- MSC (musculin): involved in, IEA
- STRA6 (signaling receptor and transporter of retinol STRA6): involved in, IEA
- TCF21 (transcription factor 21): involved in, ISS; IEA
